# fucokinase activity

Organism: Danio rerio
Source: Gene Ontology annotations
Aspect: molecular function
Evidence codes: IEA electronic annotation

Catalysis of the reaction: L-fucose + ATP = beta-L-fucose 1-phosphate + ADP + 2 H+.

Genes annotated directly (1):
- fcsk (fucose kinase): enables, IEA

Identifier: GO:0050201
Parent terms: is a kinase activity; is a phosphotransferase activity, alcohol group as acceptor
